# embryonic cortex

Organism: Drosophila melanogaster
Source: FlyBase phenotype annotations (phenotypic class, or the anatomical structure affected)

The outer region of cytoplasm of a syncytial blastoderm embryo. It has a distinct cytoskeletal structure, different from the rest of the cytoplasm, and encompasses the region to which nuclei migrate during blastoderm stages.

Genes whose perturbation gives this phenotype (5):
- cnn (centrosomin): cnn<HK21> PMID:10469591; cnn<B4> PMID:10469591; cnn<E2> PMID:10469591
- gnu (giant nuclei): gnu<305> (cleavage stage) PMID:15226379
- spg (sponge): spg<unspecified> (cleavage stage)
- swa (swallow): swa<unspecified> (cleavage stage)
- wad: wad<unspecified> (cleavage stage) PMID:10712516

Identifier: FBbt:00000053
Parent terms: is a cell component; part of pre-blastoderm embryo; part of blastoderm embryo; part of gastrula embryo
